Organism: Danio rerio
Source: Gene Ontology annotations
Aspect: biological process
Evidence codes: IDA direct assay

Genes annotated directly (1):
- serpine1 (serpin peptidase inhibitor, clade E (nexin, plasminogen activator inhibitor type 1), member 1): acts upstream of or within, IDA PMID:23702291

GO term: negative regulation of plasminogen activation
Any process that decreases the rate, frequency or extent of plasminogen activation. Plasminogen activation is the process in which plasminogen is processed to plasmin.
Identifier: GO:0010757
Parent terms: is a regulation of plasminogen activation; is a negative regulation of protein processing
Regulates: negatively regulates plasminogen activation
